Organism: Mus musculus
Source: Rat Genome Database disease ontology annotations
Evidence codes: IAGP association of genotype and phenotype; IEP expression pattern; ISO sequence orthology

Genes annotated directly (13):
- Ccl4 (C-C motif chemokine ligand 4): ISO PMID:19046553
- Defb3 (defensin beta 3): ISO PMID:17000097
- Sftpd (surfactant associated protein D): ISO PMID:16849999; ISO PMID:19046553
- Csf2 (colony stimulating factor 2 (granulocyte-macrophage)): IAGP from MouseDO; ISO PMID:11179134; ISO PMID:21478218; 1 more
- Sftpc (surfactant associated protein C): ISO from ClinVar PMID:25741868
- Defb4 (defensin beta 4): ISO PMID:17000097
- Sftpa1 (surfactant associated protein A1): IEP PMID:7654386; ISO PMID:8652189 | severity, ISO PMID:12612307
- Defb1 (defensin beta 1): ISO PMID:17000097
- Sftpb (surfactant associated protein B): IEP PMID:7654386; ISO PMID:12612307; ISO PMID:16042774
- Mars1 (methionine-tRNA synthetase 1): ISO from ClinVar
- Abca3 (ATP-binding cassette, sub-family A member 3): IAGP from MouseDO
- Csf2ra (colony stimulating factor 2 receptor, alpha, low-affinity (granulocyte-macrophage)): IAGP from MouseDO; ISO from CTD PMID:29484482
- Csf2rb (colony stimulating factor 2 receptor, beta, low-affinity (granulocyte-macrophage)): IAGP from MouseDO

Further genes annotated to more specific terms (4):
Ush2a F8 Csf2rb2 Rab5b

Disease: pulmonary alveolar proteinosis
A lung disease that is characterized by abnormal accumulation of surfactant occurs within the alveoli, interfering with gas exchange.
Identifier: DOID:12120
Synonyms: Pulmonary Alveolar Proteinoses
Parent terms: is a lung disease
Child terms with annotated genes: Congenital Deficiency of Pulmonary Surfactant Protein B (1); Congenital Pulmonary Alveolar Proteinosis (8)
